MIR159
Arabidopsis thaliana, miEAA, miRBase Family precursor

microRNAs (6):
- ath-MIR159b
- ath-MIR319b
- ath-MIR159a
- ath-MIR319a
- ath-MIR159c
- ath-MIR319c
